p75NTR signals via NF-kB
Homo sapiens, Harmonizome dataset Reactome Pathways

Link: http://www.reactome.org/PathwayBrowser/#/R-HSA-193639
Set type: pathway
Association: protein-pathway associations from curated pathways
Measurement: association by literature curation

Genes (16):
- SQSTM1 (sequestosome 1)
- IKBKB (inhibitor of nuclear factor kappa B kinase subunit beta)
- RIPK2 (receptor interacting serine/threonine kinase 2)
- MYD88 (MYD88 innate immune signal transduction adaptor)
- UBB (ubiquitin B)
- TRAF6 (TNF receptor associated factor 6)
- NGFR (nerve growth factor receptor)
- IRAK1 (interleukin 1 receptor associated kinase 1)
- RELA (RELA proto-oncogene, NF-kB subunit)
- RPS27A (ribosomal protein S27a)
- NFKBIA (NFKB inhibitor alpha)
- UBC (ubiquitin C)
- NGF (nerve growth factor)
- UBA52 (ubiquitin A-52 residue ribosomal protein fusion product 1)
- PRKCI (protein kinase C iota)
- NFKB1 (nuclear factor kappa B subunit 1)
